Organism: Rattus norvegicus
Source: Rat Genome Database disease ontology annotations
Evidence codes: ISO sequence orthology

Genes annotated directly (2):
- Apob (apolipoprotein B): ISO from ClinVar PMID:11941481
- Ass1 (argininosuccinate synthase 1): ISO from OMIM; ISO from ClinVar PMID:10720040; ISO from ClinVar PMID:10987146

Disease: classic citrullinemia
A citrullinemia that has material basis in homozygous or compound heterozygous mutation in the ASS1 gene, which encodes argininosuccinate synthetase, on chromosome 9q34.
Identifier: DOID:0070340
Synonyms: argininosuccinate synthase deficiency disease; argininosuccinate synthetase deficiencies; Argininosuccinate Synthetase Deficiency; ASS1-RELATED DISORDER; ASS deficiencies; ASS Deficiency
Parent terms: is a citrullinemia
